Set: ZKSCAN1 human tf ARCHS4 coexpression
Species: Homo sapiens
Database: Enrichr library ARCHS4 TFs Coexp
Set type: genes whose expression correlates most with the named gene across public RNA-seq samples
Resource: http://amp.pharm.mssm.edu/archs4

Genes (299):
A1CF, ABCA9, ABI2, AC009237.8, AC073065.3, ACOT11, ADAMTSL3, AFDN, AGO3, AKAP9, ANKRD36, ANKRD36B, ANKRD36C, AP3B2, ARFGEF3, ARID1B, ARK2C, ARX, ASB3, ASB4, ASTN2, BAZ2B, BLOC1S6, BMP8B, C1orf21,
C2orf72, C2orf81, C4orf36, CA5A, CADM1, CADPS, CBFA2T2, CC2D2A, CCDC122, CCDC30, CCDC88A, CCDC90B, CEP290, CEP89, CFAP221, CHD7, CHD9, CHDH, CHGB, CLASP2, CLMN, CLN5, CNKSR3, CNTNAP3B, COBL,
COL20A1, CPE, CPLANE1, CRMP1, CRPPA, CSRNP3, CTD-2179L22.1, CXXC4, CYB5R5, CYP3A5, CYP4F62P, DCDC1, DDX10P1, DDX50P1, DHFR2, DMRTC1B, DOCK7, DPY19L1P1, DZIP3, EFHC1, ELAPOR1, ELAVL4, ELP2, EPM2AIP1, EPN2,
ERBB3, ERO1B, EVC, FAM221A, FAM227A, FAM228B, FAM241A, FAR2P3, FARP1, FBXL20, FGD4, FGFR1, FRK, FRRS1L, FSIP2, FTO, FXYD6, FZD3, GAPDHP39, GATAD1, GCG, GDAP1L1, GIGYF2, GIPR, GNE,
GSTM2, GSTO2, GTF2IRD2, HEPACAM2, HERC2P9, HTRA4, HUNK, HYKK, IFT81, INTU, IPO5P1, IRGQ, ISL1, ITGB8, KCNG4, KIAA0408, KIAA1328, KIF21A, KPNA5, LINC02210, LONP2, LPP, LRRC57, LUC7L, MAGI1,
MAGI2, MAP1B, MAP2, MAP3K13, MARCHF6, MBD5, MCF2L2, METRN, MGAT4EP, MIPOL1, MORC4, MPV17L, MRLN, MSI2, MYEF2, MYO6, N4BP2L2, NALCN, NBPF15, NEDD4, NEK5, NKX2-2, NOL4, NPAS3, NUDT3,
ODF2L, OR8S1, ORC4, OVCA2, PACRGL, PAK3, PAM, PAX6, PCDHA10, PCDHB13, PCDHB2, PCDHGA3, PCDHGA6, PCDHGB6, PCMTD2, PCNX4, PCSK2, PDE4C, PEAK1, PEX26, PFN2, PIK3R3, PLA2G4E, PLCB4, PLEKHA5,
POGZ, POLR2J3, PPIP5K2, PPP1R9A, PTPRN2, PUM1, RALGAPA1, RASAL2, RASEF, RCN2, REV3L, RFX3, RFX6, RGPD5, RGS12, RNF216, RP11-1016B18.1, RP11-124L9.2, RP11-266K4.1, RP11-307A17.2, RP11-44D5.1, RP11-46A10.6, RP11-568K15.1, RPAP2, RPL23AP32,
RPS6KA5, RPSAP21, S1PR2, SACK1F, SARM1, SCG2, SCG3, SCG5, SCN1A, SETBP1, SFT2D2, SH2D6, SLC14A2, SLC16A4, SLC27A5, SLC30A4, SLC30A8, SLC35E3, SMIM14, SORBS2, SOX6, SPAG16, SPATA6L, SPINK9, SPIRE2,
SRD5A1, SRGAP3, SSTR2, ST18, STEAP2, STXBP4, SYT11, SYT17, TANC2, TBC1D8B, TBCK, TCAF1, TCF12, TCTN1, TIA1, TLCD2, TM4SF4, TMEM106B, TMEM116, TMEM192, TMEM212, TMEM236, TMIE, TNRC6B, TRIM2,
TTC3, TUBA1A, TUBB2B, TUBB3, TUSC3, UBN2, UNC80, USF3, VAV2, VGLL4, VN1R1, VPS53, WDPCP, WSB1, XKR6, YIPF4, ZBTB20, ZBTB8B, ZC3H6, ZDHHC11B, ZDHHC15, ZFP14, ZFP90, ZNF26, ZNF280D,
ZNF283, ZNF292, ZNF347, ZNF37A, ZNF382, ZNF397, ZNF445, ZNF462, ZNF562, ZNF570, ZNF583, ZNF587, ZNF605, ZNF606, ZNF621, ZNF674, ZNF699, ZNF785, ZNF793, ZNF8, ZNF875, ZNF891, ZNF91, ZNF99
